GO term: SCF-dependent proteasomal ubiquitin-dependent protein catabolic process
Species: Saccharomyces cerevisiae S288C
Database: Gene Ontology annotations
Description: The chemical reactions and pathways resulting in the breakdown of a protein or peptide by hydrolysis of its peptide bonds, initiated by the covalent attachment of ubiquitin, with ubiquitin-protein ligation catalyzed by an SCF (Skp1/Cul1/F-box protein) complex, and mediated by the proteasome.
Identifier: GO:0031146
Synonyms: SCF-dependent proteasomal ubiquitin-dependent protein breakdown; SCF-dependent proteasomal ubiquitin-dependent protein catabolism; SCF-dependent proteasomal ubiquitin-dependent protein degradation
Parent terms: is a proteasome-mediated ubiquitin-dependent protein catabolic process
Aspect: biological process
Evidence codes: IBA biological aspect of ancestor; IDA direct assay; IEA electronic annotation; IGI genetic interaction; IMP mutant phenotype; IPI physical interaction; ISA sequence alignment

Genes annotated directly (20):
- MDM30 (SCF ubiquitin ligase complex subunit MDM30): involved in, IMP PMID:18353967; IPI with CDC53 PMID:18353967
- MET30 (ubiquitin-binding SDF ubiquitin ligase complex subunit MET30): involved in, IGI with CDC53 PMID:9716410; IGI with CDC34 PMID:9716410; IGI with SKP1 PMID:9716410; IBA; 1 more
- HRT1 (SCF ubiquitin ligase complex subunit HRT1): involved in, IDA PMID:10385629
- CDC53 (cullin CDC53): involved in, IDA PMID:9346238; IDA PMID:9346239; IBA; IEA
- SAF1 (SCF ubiquitin ligase complex subunit SAF1): involved in, IMP PMID:16677311; IMP PMID:17517885
- MFB1 (Mfb1p): involved in, IBA; ISA PMID:9635407
- SKP1 (SCF ubiquitin ligase subunit SKP1): involved in, IDA PMID:9346238; IDA PMID:9346239; IBA
- UCC1 (Ucc1p): involved in, IDA (has input CIT2) PMID:25982115; IMP (has input CIT2) PMID:25982115
- YDR131C (uncharacterized protein): involved in, IGI with CDC34 PMID:10582239
- RAD7 (UV-damaged DNA-binding protein RAD7): involved in, IBA
- LUG1 (Lug1p): involved in, IBA
- UFO1 (SCF ubiquitin ligase complex subunit UFO1): involved in, IMP PMID:10963670; IPI with CDC53 PMID:14506225; IPI with SKP1 PMID:14506225; IBA
- CDC4 (SCF ubiquitin ligase complex subunit CDC4): involved in, IDA PMID:9346238; IDA PMID:9346239
- AMN1 (Amn1p): involved in, IMP (has input ACE2) PMID:30273335
- CDC34 (SCF E2 ubiquitin-protein ligase catalytic subunit CDC34): involved in, IDA PMID:9346238; IDA PMID:9346239
- DIA2 (DNA-binding SCF ubiquitin ligase subunit DIA2): involved in, IDA PMID:19910927; IMP PMID:19910927
- GRR1 (SCF ubiquitin ligase complex subunit GRR1): involved in, IPI with CDC34 PMID:10213692; IMP (part of cellular response to oxidative stress; has input SSN2) PMID:29212878
- DAS1 (SCF ubiquitin ligase complex subunit DAS1): involved in, ISA PMID:10582239; ISA PMID:9635407
- PFU1 (Pfu1p): involved in, IBA; ISA PMID:9635407
- HRT3 (SCF ubiquitin ligase complex subunit HRT3): involved in, IGI with CDC34 PMID:10582239; IBA; ISA PMID:10582239; ISA PMID:9635407
